Paracoccidioides brasiliensis: curated Gene Ontology annotations
Source: UniProt-GOA
Evidence codes: ISS sequence or structural similarity

ornithine decarboxylase activity (molecular function, GO:0004586)
- ODC (Ornithine decarboxylase): enables, ISS

cytoplasm (cellular component, GO:0005737)
- ODC: located in, ISS

mitochondrial intermembrane space (cellular component, GO:0005758)
- COX19 (Cytochrome c oxidase assembly protein COX19): located in, ISS
